# rituximab

Organism: Homo sapiens
Source: Harmonizome dataset GeneRIF Biological Term Annotations
Set type: biological term
Association: gene-biological term associations from literature-supported statements describing functions of genes
Measurement: association by literature curation

Genes (49):
- ABCG2 (ATP binding cassette subfamily G member 2 (JR blood group))
- ADAMTS13 (ADAM metallopeptidase with thrombospondin type 1 motif 13)
- BCL2 (BCL2 apoptosis regulator)
- C1QA (complement C1q A chain)
- CCL11 (C-C motif chemokine ligand 11)
- CCL19 (C-C motif chemokine ligand 19)
- CCL3 (C-C motif chemokine ligand 3)
- CD44 (CD44 molecule (IN blood group))
- CD46 (CD46 molecule)
- CD55 (CD55 molecule (Cromer blood group))
- CD59 (CD59 molecule (CD59 blood group))
- CD68 (CD68 molecule)
- CDKN1B (cyclin dependent kinase inhibitor 1B)
- CSF2 (colony stimulating factor 2)
- CXCL8 (C-X-C motif chemokine ligand 8)
- ENO2 (enolase 2)
- FCER2 (Fc epsilon receptor II)
- FCGR2A (Fc gamma receptor IIa)
- FCGR2B (Fc gamma receptor IIb)
- FCGR3A (Fc gamma receptor IIIa)
- HIF1A (hypoxia inducible factor 1 subunit alpha)
- HLA-C (major histocompatibility complex, class I, C)
- IFNG (interferon gamma)
- IL15 (interleukin 15)
- IL17A (interleukin 17A)
- IL1B (interleukin 1 beta)
- IL1RN (interleukin 1 receptor antagonist)
- IL2 (interleukin 2)
- IL21 (interleukin 21)
- IL6 (interleukin 6)
- KCNA3 (potassium voltage-gated channel subfamily A member 3)
- KIR2DL1 (killer cell immunoglobulin like receptor, two Ig domains and long cytoplasmic tail 1)
- KIR2DL2 (killer cell immunoglobulin like receptor, two Ig domains and long cytoplasmic tail 2)
- KIR2DL3 (killer cell immunoglobulin like receptor, two Ig domains and long cytoplasmic tail 3)
- MIR125B1 (microRNA 125b-1)
- MKI67 (marker of proliferation Ki-67)
- MS4A1 (membrane spanning 4-domains A1)
- MYC (MYC proto-oncogene, bHLH transcription factor)
- NOTCH1 (notch receptor 1)
- PEBP4 (phosphatidylethanolamine binding protein 4)
- PSMB1 (proteasome 20S subunit beta 1)
- SKP2 (S-phase kinase associated protein 2)
- TNF (tumor necrosis factor)
- TNFRSF9 (TNF receptor superfamily member 9)
- TNFSF13 (TNF superfamily member 13)
- TNFSF13B (TNF superfamily member 13b)
- VEGFA (vascular endothelial growth factor A)
- YBX1 (Y-box binding protein 1)
- ZFP36L1 (ZFP36 like 1 zinc finger CCCH-type)
